Organism: Rattus norvegicus
Source: miEAA, miRWalk Organs mature

microRNAs (2):
- rno-miR-150-5p
- rno-miR-194-5p

microRNA set: Bile
